organization
Homo sapiens, Harmonizome dataset GeneRIF Biological Term Annotations

Set type: biological term
Association: gene-biological term associations from literature-supported statements describing functions of genes
Measurement: association by literature curation

Genes (567):
SSH1, PKP4, RAN, CERT1, MST1R, MMP2, ST14, CD1A, DUT, CDCA4, ABI2, CENPE, APP, CDC6, SULF2, TMEM259, NCR3, RNF31, PADI6, HSF1, LRRC7, TCAP, KLRK1, PTPN11, SPA17,
H2BC21, DDX3X, NRTN, KRT5, CASP14, CSPP1, CCN1, PDCD6IP, PALB2, LAMC1, SLC9A1, SPTAN1, MYOM1, PKD2, STK11, HNRNPU, STOM, SDC4, MYO6, COL17A1, CABIN1, CTTN, RHOC, RPS6KA3, MAP2K7,
PPP1R9B, XIAP, DDX11, NGB, CLDN5, SLC6A4, OSBPL1A, KRAS, STMN2, GLRX5, CAMSAP2, YWHAE, APC, MPPE1, LMNA, DNM2, TNFAIP6, RRS1, GOLGA2, ITGA3, MAPK7, PDE8B, FLG, ACTG1, B4GALT7,
SMARCB1, SLC16A1, MIR29A, HYAL1, ACTA1, PHACTR3, ANXA13, DNAJC10, KIF5B, NFAT5, ITGA6, POLR2A, SHC1, PRKCZ, CD36, DNAJA3, ANGPT1, TPT1, CXCL8, FOLH1B, GCOM1, PLD2, GSK3B, PRKCD, PDE8A,
CORO7, ZNF469, GRIN2B, PXN, RTTN, CCNA1, HIPK2, MUC5B, LIMK2, LTB, GAPDH, CCL21, EIF4G1, PARVB, CTNNA1, TGM2, IGF1R, TAP1, FAS, RAC1, TFB2M, MAPT, PROX1, RAB41, MARK4,
ALOX5AP, ERAP1, CRYAA, COMT, UNC119, MMP1, OLR1, PPP4C, DDX3Y, GOLGB1, NEBL, NUCLEOLIN, COL5A1, ABCC10, MBOAT4, AKT1, BICD1, ILK, DRD4, CACNA1C, CD44, MMP14, KCNQ5, NF2, B4GALT6,
CXCL13, FKBP1A, S100A4, USO1, CORO1C, TINF2, SPARC, ODF2, TXNDC2, SFTPB, SWAP70, INO80, KRT18, CD34, MAPK1, PHF8, SDC2, FAM110B, MYBPC3, ILDR1, CD151, SMARCA4, MUC6, NXF1, TBCK,
GJA1, MGMT, ITGA5, MRTFA, CEP57, RUNX2, RAD51, TAPBP, A2M, RB1, CENPF, MAPK8, TJP1, PTX3, SSH2, STX2, FZR1, PLCE1, SACK1H, TCERG1, LMNB1, AURKA, MATN4, TTN, BCL2L2,
ARL6, HSPB1, JPH2, MTSS1, CADM4, PHLDA1, NFKB1, PRELP, DCN, DNMT1, AFF3, HIRA, HDGFL3, SACM1L, ATAD3B, DDB1, FBXO25, PANK1, AFF4, BTK, MMP9, PCDH8, TAOK2, ZNF84, NARF,
HTR2C, PEG10, MAP3K20, ICAM1, MUC2, FLNA, PSPN, MYO1C, VDAC3, SUMO1, KRT8, COL4A3, CLDN19, ACTN1, ZYX, TNNI3, HNRNPC, PPFIA1, LINC00293, TP53, POU4F1, PADI2, RND3, MYBPH, GAB2,
IQGAP1, VIL1, SATB1, GEMIN7, MIR375, PSIP1, DYM, MACC1, CLASP2, EZR, CCND1, M6PR, DAPK1, CBS, NAA80, ROCK1, SORBS2, PADI1, ANXA6, LBR, H4C14, H3-3A, F7, CYP19A1, THBS1,
WNT11, ANK2, SPIN1, NF1, TNFSF14, IKBKB, TBCB, FGF2, IDH2, UQCC2, SPAST, CUL4A, NUF2, NPAT, PARVG, VEGFA, GPM6B, SNCA, RMDN3, PPARA, PECAM1, MYH1, GMNN, NUMA1, RICTOR,
CCN6, ADRB2, NCAM1, ZBTB20, CLDN11, BRAF, FHOD1, AURKB, PRKD1, DHCR7, FHOD3, CFL1, TRPM7, MYO9A, CIB1, ITIH1, SAMHD1, GFAP, ITGA1, PLEC, HBB, MZT2A, SPATA13, CDH23, CDK6,
NUPR1, WHRN, CD180, MSN, SP100, COPB2, GNRHR, LSM10, ASF1A, ATP8B1, SNAI2, USP7, APOB, GEMIN6, CENPV, PML, HCK, TMCC1, ABCC6, NCR3LG1, OFD1, LTBR, ITGB4, KIF4A, RO60,
APOA1, CHUK, ANPEP, TGFBR3, STRAP, TRPC1, NOTCH3, SYNM, HIF1A, BDNF, DDHD1, SLK, PHB1, ADD1, CNTROB, MARVELD2, SORBS1, PLOD2, PGR, MARCKS, NUDC, KPNB1, TEK, LRWD1, ALCAM,
ARL6IP5, VAMP2, MECP2, NOX1, PKD2L1, H2AZ1, MAPK3, PARD6A, MYH9, CDH5, CD209, MTM1, IL6, CDC42, RHOU, TACC3, ALDH2, FFAR1, ITGB1, NFASC, DHRS2, SON, RHO, ATL3, LIMK1,
POU2F1, LAMC2, GEMIN8, NEDD9, CTCF, ATRX, RLN2, SORBS3, HARS1, SLC7A4, ERBIN, LMNB2, SLC7A2, EFNA5, STX18, WNT3A, IMMTP1, CDK1, CORO1A, KCNA5, TFAM, PTPN1, TCHP, PRC1, ACTB,
FXN, SRC, PTK2, LASP1, ACTN4, PRKDC, TRIP6, SPNS2, TBCD, LMOD3, PTGFRN, YIPF5, CFTR, VIM, ARL1, CD9, HCLS1, HFE, DDB2, RYR2, DNMT3A, PMP2, BAG3, GIT2, SLC7A1,
CLASP1, RAB7A, ARFGEF2, SHOX, CTNNBIP1, FMR1, ITGB2, SULF1, CDH1, WASF3, MYL2, TPR, PLK3, ACTR3, ARTN, ERG, DCLK1, RAB6A, LLGL2, CAV1, VDAC2, MTA1, PDIA3, TPM1, FLNC,
NCBP1, DCTN1, UBN1, RCHY1, ENPP2, CEBPB, TIA1, CD74, MTO1, EGFR, NEAT1, AFF2, TBX2, ACE, SFTPA1, EPB41, JUP, SLC12A6, RBBP4, TRDN, RPS19, SRSF2, PGGT1B, PARVA, TBK1,
DPYSL2, WNT1, COL3A1, ROCK2, SSH3, UPK1B, DLG1, RDH10, SLC30A4, TNC, DUOX1, HDAC6, HYAL3, CNTN3, RND1, HDAC9, PTPRJ, POLRMT, SPINK5, MYC, FAP, ATAD3C, MPP1, ENG, KLF1,
ARHGAP1, NPM1, LY86, GPSM2, NDEL1, PLD1, TERT, PLAU, IGSF8, NAA60, ELN, LIG4, SAR1A, HHEX, TTK, IDH1, MAP9, NEU2, SEC23IP, DBNL, FN1, PLK1, ARPC2, ADAM12, IFNG,
SPOP, FSCN1, RHOA, ATAD3A, CRYAB, DIAPH1, AKAP9, MYO18A, WASL, TM7SF2, CBY1, PCDH15, KIF3B, SUB1, XRCC4, HTT, SLC4A5
